Hoxd9 (homeobox D9)
Mus musculus, ChIP-Atlas target genes

Method: ChIP-seq peaks within 1 kb of the transcription start site, averaged over public experiments; at most 1,000 genes are listed

Genes ranked by mean peak score (1000):
Prdm13, Hoxc5, Hoxa4, Pcnx3, Map3k11, Ngdn, Hoxb4, Hoxd3, Zfp473, Vrk3, Hoxc4, Hdx, Rbm25, Arfgef1, Crb1, Hes3, Hoxa5, Gcnt2, St3gal2, Khdc4, Mbnl1, Clasp2, Scn1a, Gnat3, Tlk1,
Osbpl9, Tshz3, Ttll11, Crp, Kmt5c, Cux1, Ccdc174, Oxnad1, Hoxb5, Dph3, Apcs, Elmo2, Hsdl2, Wdr7, Vamp9, Cmtr1, Egr2, E4f1, Hoxb7, Dnm2, Tmem97, Hoxa3, Adipor2, Sumf1, Gask1b,
Lysmd3, Zfp945, Mad2l2, Draxin, Got2, Or14a257, Itch, Poc5, Trappc2b, Acot1, Oacyl, Actn4, Sgpp1, Rabl2, Atg4c, Galk2, Cops2, Skida1, Fam181a, Zfp143, Phactr3, Lmbr1, Zfp503, Nacc2, Eif2s3x,
Tti2, Mutyh, Sox6, Aktip, Tbc1d10b, Mylpf, Slc7a1, Lrrtm2, Krt9, Pth1r, Lta4h, Poglut3, Phpt1, Cyp19a1, Radil, Nudt1, Mrm2, Ric8b, Cryzl2, Atg2a, Krt222, Rps23, Men1, Cnr1, Etv3,
Chst12, Ttr, Tom1l2, Pum1, Drc3, Wnk1, Dynll1, Ttc1, Tcerg1, Rabep2, Myo10, Zc4h2, Ss18l2, Med25, Chchd5, Sf3a2, Plekhj1, Tpm3, Hoxa2, Spata7, BC051142, Tcim, Trim23, Trappc13, Shld3,
Celf3, Cachd1, H6pd, Tnks2, Ajuba, Mrpl33, Evi5l, Slc25a42, Fmc1, Bbs2, Nup107, Cnot3, Lrrcc1, Ift46, Asf1b, Ing3, Caml, Pacrgl, Setd4, Cad, Lin28b, Hibadh, Rab18, Kbtbd8, Vps29,
Rad9b, Spp2, Ptger2, Garre1, Esrrg, Ubp1, Zfp628, Vkorc1, Zkscan1, Lpar4, Itgb8, Pik3r1, Ell, Aven, Rnf44, Fbxw7, Gfod1, Gtpbp1, Kdg4, Phc2, Nr4a2, Stk33, Agfg1, Osbp, Pyroxd1,
Hes1, D630045J12Rik, Abca7, Sos1, Postn, Enpp3, Dus1l, Fbxo16, Atp6v1g1, Mybpc1, Smarcal1, Repin1, Gpn3, Fam216a, Trio, Alkbh5, Coq7, Ccdc60, Tex14, Nebl, Dipk1a, Elavl4, Dhx16, Lrrfip1, Srpk2,
Aebp1, Wdr6, Zfp672, Sema6d, Nell2, Mvb12a, Sh3bp5, LTO1, Sc5d, Prdm10, Hmox1, Kcnip2, Ntaq1, Sdhaf1, Kif21a, Hoxa9, Ehbp1, Trrap, Fgd4, Zfp689, Slc25a25, Fer, Tgif1, Lhpp, Zdhhc16,
Exosc1, Ankrd40, Arpp21, 4930550C14Rik, Nrxn1, Eef1akmt1, Ogfod3, Mrfap1, Hexd, Dnajb5, Narf, Ggn, Ankrd6, Dcaf11, Rufy3, Dhrs7b, Eif3c, Fam110d, Cntf, Rab28, Elavl2, Rack1, Dad1, Abhd4, Hpgd,
H2bc6, H1f4, Nop53, Schip1, Rbm5, Kbtbd6, Rtcb, Rarb, Zfp334, Sall1, Supt6, Nedd9, Dennd5b, Art3, Eps8, Snrpc, Urm1, Ifna9, Smug1, Atp5mg, Arg1, Uts2b, Dcaf12, Snx30, Ngef,
Neu2, Mpp3, Spag9, Dynlt2a2, Dynlt2a3, Eif4g2, Vamp1, Rhob, Nr2f1, Rnf4, Msh5, C2cd5, Eci1, Tmem100, Bco1, Klf3, Celf4, Serinc1, Tro, Rgs5, Zbtb18, Tfpt, Prpf31, Ndufs5, Haus4,
Srbd1, Snx15, Serpinb8, Ttc21b, Natd1, Maf, Rpl3, Alyref2, 2010315B03Rik, Sh3pxd2a, Efna3, Ap3m2, Gapvd1, Nmnat3, Tshz2, Tfb1m, Stox2, Zfp710, Spmip7, Cdk19, Cxxc5, Tcte3, Ermard, Cntrl, Wdr41,
Ndufs2, Gpr19, Myo1b, Amer2, Zc3h8, Scp2, Ermardl2, Agk, Lsm6, Abr, Rnf111, Eif3f, Rnf220, Tbc1d9, Nfam1, Ano3, Tubb4b, Percc1, Jakmip2, Hoxd8, Sox1, Sdf2, Tatdn1, Ndufb9, Glce,
Klhl5, Sall4, Snx5, Mllt10, Mgme1, Dnah5, Myo9b, Haus8, Fignl1, Selenof, Hs2st1, Polr3gl, Pclaf, Nol6, Ddx39b, Slc25a51, Mbd3, Leng9, Foxo3, Prickle2, Cox20, Hspa9, Mrpl4, Epc1, Tmem60,
Phtf2, Mn1, Rap2b, Rcan2, Mapk1, Smarca2, Rab40c, Elk1, Ppp1r9a, Limch1, Akirin2, Dct, Ints14, Mtmr6, Zfp512b, Fzd10, Rfx4, Fam13c, Map2, Btbd8, Vmo1, Ecpas, Aftph, Zfp146, Zfp536,
Cntn1, Acyp2, Lama1, Micu3, Mapk6, Zfp521, Pik3ca, Slc9a6, Rai1, Prkag1, Nudt15, Kifap3, Atp5po, Thsd4, Arid3a, AB010352, Sp5, Gpr12, Usf3, Tbc1d10c, Ppp1ca, H3c13, H2bc18, Cmklr2, Zfp708,
Zfp84, Tmem11, H2az2, Pgk1, Nr2f2, Zfp608, Samd4b, Gmfg, Crebrf, Npc2, Isca2, Nap1l4, Fyn, Ubr2, Tcta, Taf4, Rhoa, Gtf3c6, Slc25a39, Klhl9, Cdh9, Fbxl7, Trim67, Uba1, Psap,
Zfp354b, Tyk2, Gm4791, Ranbp9, Rnf122, Fhip1a, Xlr3b, Fam117a, Smarcad1, Spink7, Iftap, Abcg2, Nemf, Snap25, Psmd5, Naxd, Tdp1, Rab13, Hddc3, Efcab11, Ufc1, Ssr3, Ptprf, Arfgap2, Triobp,
Spcs1, Glt8d1, Gm5165, Supt7l, Slc4a1ap, Lbr, Ppan, Atic, Exoc1, Rps26, Ppp2r2b, Myt1, Scml4, Or8h8, Tmc6, Cstf2t, H2bc22, H2ac22, Cops3, Trp53bp2, Tbp, Ralbp1, Runx1t1, Polg, Gm3667,
Manea, Gramd1a, Meis2, Zfand2a, Ermardl1, Slc35f2, Atxn7l3b, Psmc4, Ralyl, Vill, Shoc2, Gsk3a, Bbip1, Stat3, Tle4, Dhx9, Zcchc17, Snrnp40, Vps4b, Prr5l, Nub1, Otx1, Ccdc42, Atg10, Hikeshi,
Foxj2, H4f16, Arhgap36, Ca14, Insig1, Dchs2, Chd4, Spock2, Nsg2, Gabpb2, Pvr, Lrrc15, Tia1, Rbl2, Zfp318, Tut1, Slx4ip, Shcbp1, Mkks, Erbb3, Usp14, Rabgap1l, Daam2, Lrp8, Neurog2,
Hoxb3, Alg9, Umad1, Rpa3, Trappc4, Rps25, Nfkb1, Acss2, Tstd2, Ncbp1, Fam135a, Shroom2, Coq10a, Zfp707, Tspyl2, Fbln1, Cenpc1, Bbc3, Maz, Rnf10, Gm6712, Rab33b, Arpp19, Marcks, 2310033P09Rik,
Fam110b, Dennd1b, Akap11, Dusp23, Shc1, Prim1, Cks1b, Dhcr7, Unc13b, Hspa8, Cdc45, Ank3, Pcm1, Acod1, Dnaaf9, Stac, Tmem178, Stoml2, Mrps14, Pabpc1, Or52ab7, C1qtnf3, Usp40, Arpc5l, Calml4,
Tshz1, Ndst4, Nt5c3, Nfyc, Meis1, Sdccag8, Mapkapk5, Cpsf4l, Cep170, Auts2, H3c6, Slc16a7, Commd1, Ift38, 1700037C18Rik, Ypel1, Ppt1, Hps5, Gtf2h1, Dnaja3, Zrsr2-ps1, Cdh6, Tent2, Ppm1k, Flad1,
Wdr5b, Elp6, Pkd2l1, Ednrb, Slc25a1, Mospd3, Dars1, Fez1, Tm9sf4, Frmd4a, C9orf72, Ska2, Prr11, Cpap, Spink10, Sgf29, Rbm39, Fbxo38, N4bp2, Knl1, Rdh11, Kat6b, Hdac9, Zswim2, Pofut2,
Baz1b, Mrnip, Map9, Celf2, Rfx1, Tyw1, Sbds, Rps14, Miip, Fv1, Smc3, Akr1e1, Rnmt, Mims1, Tspyl4, Vcp, Mpped2, Oscar, Ndufa3, Dhrs3, Snx32, Mtnr1a, Mterf4, Uqcrc1, Ubl3,
Ranbp2, Glul, Zbtb5, Leo1, Gse1, Ufsp2, Trp53bp1, Necap1, Hyal2, Cfap96, Reln, Pax2, Top3a, Smcr8, Actr1b, Tesk2, Rnasel, Aplp2, Sanbr, Jhy, Cntn5, Vps11, Tlx3, U2af2, Gem,
Ckb, Tmco5a, Gns, Fbxo31, Rbm33, Mrps18a, Lars2, Ccdc107, Vipas39, Insr, Arid4a, Tppp3, Map1b, Polr1has, Polr1h, Zup1, Rcan1, Ppfia2, Ptch1, Marf1, Hnrnpd, Steep1, Zfp422, Cklf, Tceal8,
Zfp51, Rangap1, P4ha2, Usp4, Kif3b, Xrn1, Pxmp4, Os9, Mobp, Psip1, Ppm1a, Map3k4, Tsen34, Sdhaf4, Nubpl, Mboat7, Hoxb9, Hgh1, Btf3l4, Zfp58, Sgip1, Rxrg, Rbfox2, Ppp2r5c, Phf5a,
Aco2, Zfp960, Cep120, Rnase1, Oip5, Nusap1, Jmjd1c, Ddx5, Cep95, Sod2, Rdm1, Dusp6, Tecr, Stk35, Fbxo21, Xab2, Pet100, Mrps28, Zfp60, Ttc32, Ppm1b, Gm51425, Gcat, Esyt1, Scd1,
Map1a, Prmt8, Cic, Ccdc30, Hspa14, Cdnf, Ip6k2, Use1, Slc25a18, Rab5b, Rab37, Enkd1, Colec12, 4933405L10Rik, Matcap1, Srsf7, Glipr1l3, Zfp97, Rab36, Igf2bp3, Ets2, Npff, Btbd17, Hoxb1, Zscan2,
Kpna2, Cul2, Sgo1, Or13a20, Degs1, Npepps, Rab11b, Pla2g15, Oxr1, Ssc5d, Lsm4, Tcf3, Slc37a2, Klhdc4, Galnt11, Lgr4, Pierce2, Ccpg1, Sdcbp, Ssbp3, Nicn1, Cmas, Wipi1, Cox6b1, Tfdp2,
Stil, Fig4, Ak9, Zfp384, Zbed3, Zc3h6, Zmat1, Slc9a7, Eef1a1, Art5, Acot7, Msl3l2, Eif2b2, Brf2, Tmem87b, Prickle1, Angpt1, Sema3c, Scn5a, Ehd4, Igsf23, Nek1, Tmem160, Zc3h12c, Mmachc,
Ccdc163, Armc3, Zfp869, Anxa2, Smpd1, Tinf2, Prdm12, Pole3, Nxn, Med6, 4933430I17Rik, Pcnx4, Hexim2, Tulp3, Thoc1, Slc33a1, Tmem167b, Rab27b, Ints9, Ints6, Hmbox1, Serpinb6a, Ripk1, Fgfr3, Armc1,
Chst2, Bcar3, Xpnpep3, St13, Pnpla8, Ica1l, Eaf2, Ctps1, Tagln3, Immp1l, Elp4, Trim63, Tmem65, Atp6v0a1, Ten1, Stxbp5, Eda2r, Acox1, Tmem175, Tgfbrap1, Rpl5, Gucy2g, Glipr1l1, Gak, AI597479,
Xrcc5, Pnn, Nfil3, Dhx33, Zfp949, Zfp1, Psmb8, Flywch1, Btbd1, Tefm, Ruvbl1, Nck2, Katnal1, Dnajb9, Snx6, Fbxl2, Sntb2, Psme3ip1, Bahcc1, Ado, Zfp317, Swsap1, Chac2, Ccp110, Camsap2,
H4c11, Mlkl, Vwde, Eif4e3, Tmem186, Pmm2, Fhdc1, Tbc1d17, Akt1s1, Mov10, Flywch2, Ccng2, Zeb2, Chordc1, Ahi1, Sirt6, Ccng1, Ankrd24, 6820408C15Rik, Ric8a, Hoxc6, Bet1l, Rad23a, Hlcs, Tmem208,
Slc35f5, Fbxl9, Tcf20, Taok3, Sertad3, Rtel1, Wfikkn1, Ubxn6, Ube4b, St6gal1, Lpl, Hyou1, Hdgfl2, Usp1, Rsrc1, Dpt, Slc25a23, Poldip3, Csf2ra, Ttc3, Tpd52l2, Pigp, Cdca7, Ahcy, Tcea3,
Meig1, Aasdh, Arid1a, Zfp667, Ccna2, Tnrc6b, Cutc, Cox15, Chn2, Bckdk, Snd1, Dennd11, Ndufb3, Hycc2, Baz1a, Idh1, H2ac21, Vash1, Riok3, BC048671, Sp2, Chaf1b, Fzr1, Echdc1, Tbc1d23
